Compound: GSK1326180A
Species: Homo sapiens
Database: Probes & Drugs

Targets (8):
- PTK2B (protein tyrosine kinase 2 beta): inhibitor; biochemical pActivity 5.97
- EPHB4 (EPH receptor B4): inhibitor; biochemical pActivity 5.88
- TNK2 (tyrosine kinase non receptor 2): inhibitor; biochemical pActivity 6.05
- AKT3 (AKT serine/threonine kinase 3): inhibitor; biochemical pActivity 5.97
- MAPK14 (mitogen-activated protein kinase 14): biochemical pActivity 6.0; cellular pActivity 5.8
- ERCC2 (ERCC excision repair 2, TFIIH core complex helicase subunit): inhibitor; biochemical pActivity 6.01
- FER (FER tyrosine kinase): inhibitor; biochemical pActivity 6.04
- TNK1 (tyrosine kinase non receptor 1): inhibitor; biochemical pActivity 6.06
